mitotic nuclear membrane disassembly
Macaca mulatta, Gene Ontology annotations

The mitotic cell cycle process in which the controlled partial or complete breakdown of the nuclear membranes during occurs during mitosis.

Identifier: GO:0007077
Synonyms: mitotic nuclear envelope breakdown
Parent terms: is a nuclear membrane disassembly; is a mitotic cell cycle process
Aspect: biological process
Evidence codes: IEA electronic annotation

Genes annotated directly: involved in, IEA (4):
- DCTN1 (dynactin subunit 1)
- PRKCB (protein kinase C beta)
- PRKCA (protein kinase C alpha)
- CDK1 (cyclin dependent kinase 1)
